Gene list: uremia
Species: Homo sapiens
Database: Harmonizome dataset GeneRIF Biological Term Annotations
Set type: biological term
Association: gene-biological term associations from literature-supported statements describing functions of genes
Measurement: association by literature curation

Genes (15):
LINCMD1, S100A1, LEP, GHRL, DAO, IL10, PTX3, IL6, NAMPT, GH1, CHGA, AOC3, PROC, PTH1R, PROS1
